Organism: Caenorhabditis elegans
Source: WormBase anatomy annotations

Genes expressed here (4):
- hcp-3 (Histone H3-like centromeric protein hcp-3): uncertain, WBPaper00005281
- pal-1 (Homeobox protein pal-1): WBPaper00004499
- R144.3 (C2H2-type domain-containing protein): WBPaper00040986
- zip-8 (bZIP transcription factor 8): WBPaper00040986

Structure: Cppppa
embryonic cell
Identifier: WBbt:0006263
Parent terms: is a embryonic cell
